Cardiogenic population in sca1+, Heart
Mus musculus, singleCellBase

Papers: Identification of a multipotent Twist2-expressing cell population in the adult heart
Tissue: Heart

Markers, PMID 30127033 (2):
Pdgfra, Sca1
